Thrsp
Mus musculus, miEAA, miRTarBase mature

microRNAs (3):
mmu-let-7b-5p, mmu-miR-451a, mmu-miR-9-5p
